Apbb1 (amyloid beta precursor protein binding family B member 1)
Mus musculus, TFLink, small- and large-scale evidence

Targets (2):
Lrp1, Notch1
